Compound: GW814408X
Species: Homo sapiens
Database: DSigDB
Evidence: kinase inhibitor profiling, GSK panel

Targets (4):
- ABL1 (ABL proto-oncogene 1, non-receptor tyrosine kinase): 6.79% of control activity at 1uM; 8.89% of control activity at 1uM; 6.38% of control activity at 1uM; 7.49% of control activity at 1uM
- AURKC (aurora kinase C): 9.75% of control activity at 1uM
- KIT (KIT proto-oncogene, receptor tyrosine kinase): 12.05% of control activity at 1uM
- PDGFRA (platelet derived growth factor receptor alpha): 5.64% of control activity at 1uM; 6.95% of control activity at 1uM
